Organism: Homo sapiens
Source: Harmonizome
curated annotations of genes with molecular functions

prostaglandin f receptor activity: PTGDR2, PTGFR
  Combining with prostaglandin F (PGF (2-alpha)) to initiate a change in cell activity. (Gene Ontology, GO_0004958)
thyroid hormone receptor activator activity: ACTN2, MED1, MED16, NCOA2
  A receptor activator activity that binds to, thyroid hormone receptor in a ligand-dependent manner and enhances ligand-induced transcriptional activity of the receptor. (Gene Ontology, GO_0010861)
inward rectifier potassium channel inhibitor activity: CAV1
  Stops, prevents, or reduces the activity of an inwardly rectifying potassium channel. (Gene Ontology, GO_0070320)
oxidoreductase activity, acting on the ch-ch group of donors, quinone or related compound as acceptor: DHODH, DPYD, SDHA, SDHB
  Catalysis of an oxidation-reduction (redox) reaction in which a CH-CH group acts as a hydrogen or electron donor and reduces a quinone or related compound. (Gene Ontology, GO_0016635)
prostaglandin-e synthase activity: PTGES, PTGES2, PTGES3
  Catalysis of the reaction: prostaglandin H(2) = prostaglandin E(2). (Gene Ontology, GO_0050220)
interleukin-1, type i receptor binding: IL1RN, TOLLIP
  Interacting selectively and non-covalently with a Type I interleukin-1 receptor. (Gene Ontology, GO_0005150)
calcium sensitive guanylate cyclase activator activity: GUCA1A, GUCA1B, GUCA1C, GUCA2B, RCVRN
  Increases the activity of guanylate cyclase in response to a change in calcium ion concentration. (Gene Ontology, GO_0008048)
interleukin-1, type ii, blocking receptor activity: IL1R2, IL1RAPL2
  Combining with interleukin-1 to initiate a change in cell activity by inhibiting the activity of type I interleukin receptors. (Gene Ontology, GO_0004910)
translation release factor activity, codon specific: ETF1, MTRF1, MTRF1L
  A translation release factor that is specific for one or more particular termination codons; acts at the ribosomal A-site and require polypeptidyl-tRNA at the P-site. (Gene Ontology, GO_0016149)
glial cell-derived neurotrophic factor receptor activity: GFRA1, GFRA2, GFRA4
  Combining with glial cell line-derived neurotrophic factor and transmitting the signal from one side of the membrane to the other to initiate a change in cell activity. (Gene Ontology, GO_0016167)
voltage-gated sodium channel activity involved in av node cell action potential: SCN5A
  Catalysis of the transmembrane transfer of a sodium ion by a voltage-gated channel through the plasma membrane of an AV node cardiac muscle cell contributing to the depolarization phase of an action potential. A voltage-gated channel is a channel whose open state is dependent on the voltage across the membrane in which it is embedded. (Gene Ontology, GO_0086060)
1-phosphatidylinositol-3-kinase regulator activity: CCKBR, PIK3R1, PIK3R2, PIK3R3, PIK3R5, PIK3R6
  Modulates the activity of the enzyme 1-phosphatidylinositol-3-kinase activity. (Gene Ontology, GO_0046935)
oxidoreductase activity, acting on paired donors, with incorporation or reduction of molecular oxygen, nad(p)h as one donor, and incorporation of two atoms of oxygen into one donor: POR
  Catalysis of an oxidation-reduction (redox) reaction in which hydrogen or electrons are transferred from NADH or NADPH and one other donor, and two atoms of oxygen are incorporated into one donor. (Gene Ontology, GO_0016708)
oxidoreductase activity, acting on the ch-oh group of donors, disulfide as acceptor: CYP4F12, CYP4F2, VKORC1, VKORC1L1
  Catalysis of an oxidation-reduction (redox) reaction in which a CH-OH group acts as a hydrogen or electron donor and reduces a disulfide molecule. (Gene Ontology, GO_0016900)
ubiquitin-protein transferase inhibitor activity: GLMN
  Stops, prevents or reduces the activity of a ubiquitin-protein transferase. (Gene Ontology, GO_0055105)
inositol tetrakisphosphate 3-kinase activity: IPMK
  Catalysis of the reaction: ATP + 1D-myo-inositol 1,4,5,6-tetrakisphosphate = ADP + 1D-myo-inositol 1,3,4,5,6-pentakisphosphate. (Gene Ontology, GO_0000824)
type 2 hypocretin receptor binding: HCRT
  Interacting selectively and non-covalently with a type 2 hypocretin receptor. (Gene Ontology, GO_0031772)
alpha-n-acetylneuraminate alpha-2,8-sialyltransferase activity: ST8SIA1, ST8SIA2, ST8SIA3, ST8SIA4, ST8SIA5
  Catalysis of the reaction: CMP-N-acetylneuraminate + alpha-N-acetylneuraminyl-(2->3)-beta-D-galactosyl-R = CMP + alpha-N-acetylneuraminyl-(2->8)-alpha-N-acetylneuraminyl-(2->3)-beta-D-galactosyl-R. (Gene Ontology, GO_0003828)
dna-7-methyladenine glycosylase activity: MPG
  Catalysis of the reaction: DNA containing 7-methyladenine + H2O = DNA with abasic site + 7-methyladenine. This reaction is the hydrolysis of DNA by cleavage of the N-C1' glycosidic bond between the damaged DNA 7-methyladenine and the deoxyribose sugar to remove the 7-methyladenine, leaving an abasic site. (Gene Ontology, GO_0052821)
sterol-4-alpha-carboxylate 3-dehydrogenase (decarboxylating) activity: NSDHL
  Catalysis of the reaction: NAD(P)+ + 3-beta-hydroxy-4-alpha-methyl-5-alpha-cholest-7-ene-4-beta-carboxylate = NAD(P)H + H+ + CO2 + 4-alpha-methyl-5-alpha-cholest-7-en-3-one. (Gene Ontology, GO_0047012)
secondary active organic cation transmembrane transporter activity: SLC22A1, SLC22A4
  Catalysis of the transfer of organic cations from one side of the membrane to the other, up the solute's concentration gradient. The transporter binds the solute and undergoes a series of conformational changes. Transport works equally well in either direction. (Gene Ontology, GO_0008513)
udp-glucuronic acid transmembrane transporter activity: SLC35D1
  Catalysis of the transfer of a UDP-glucuronic acid from one side of the membrane to the other. UDP-glucuronic acid is a substance composed of glucuronic acid in glycosidic linkage with uridine diphosphate. (Gene Ontology, GO_0005461)
interleukin-1 type ii receptor antagonist activity: IL1RN
  Blocks the binding of interleukin-1 to interleukin-1 Type II receptors. (Gene Ontology, GO_0045353)
gastric inhibitory peptide receptor activity: GIPR
  Combining with gastric inhibitory peptide (GIP) and transmitting the signal across the membrane to activate an associated G-protein. (Gene Ontology, GO_0016519)
type ii activin receptor binding: INHBA, MAGI2, SYNJ2BP
  Interacting selectively and non-covalently with a type II activin receptor. (Gene Ontology, GO_0070699)
n-acetyllactosamine synthase activity: B4GALT1, B4GALT2, B4GALT3, B4GALT4
  Catalysis of the reaction: UDP-galactose + N-acetyl-D-glucosamine = UDP + N-acetyllactosamine. (Gene Ontology, GO_0003945)
glycerol-3-phosphate dehydrogenase [nad+] activity: GPD1, GPD1L
  Catalysis of the reaction: sn-glycerol 3-phosphate + NAD+ = glycerone phosphate + NADH + H+. (Gene Ontology, GO_0004367)
granulocyte macrophage colony-stimulating factor receptor binding: CSF2
  Interacting selectively and non-covalently with the granulocyte macrophage colony-stimulating factor receptor. (Gene Ontology, GO_0005129)
manganese ion transmembrane transporter activity: SLC11A1, SLC11A2, TRPM2, ZP3
  Catalysis of the transfer of manganese (Mn) ions from one side of a membrane to the other. (Gene Ontology, GO_0005384)
activin receptor activity, type i: ACVR1, ACVR1B, ACVR1C, ACVRL1
  Combining with activin-bound type II activin receptor to initiate a change in cell activity; upon binding, acts as a downstream transducer of activin signals. (Gene Ontology, GO_0016361)

Collection: GO Molecular Function Annotations
